Organism: Rattus norvegicus
Source: Rat Genome Database disease ontology annotations
Evidence codes: ISO sequence orthology

Genes annotated directly (1):
- Col7a1 (collagen type VII alpha 1 chain): ISO from CTD; ISO from OMIM; ISO from ClinVar PMID:10084325

Disease: Epidermolysis Bullosa Pruriginosa
Identifier: DOID:9006711
Synonyms: DEB, PRURIGINOSA; Dystrophic Epidermolysis Bullosa Pruriginosa
Parent terms: is a epidermolysis bullosa dystrophica
